Organism: Homo sapiens
Source: Enrichr library Jensen DISEASES
Set type: genes associated with a disease
Resource: http://diseases.jensenlab.org/

Genes (36):
- ACE (angiotensin I converting enzyme)
- ALB (albumin)
- CAPN5 (calpain 5)
- CCL5 (C-C motif chemokine ligand 5)
- CD4 (CD4 molecule)
- CD40LG (CD40 ligand)
- CD8A (CD8 subunit alpha)
- CRYBB2 (crystallin beta B2)
- CTLA4 (cytotoxic T-lymphocyte associated protein 4)
- EDA (ectodysplasin A)
- FOXP3 (forkhead box P3)
- GJB6 (gap junction protein beta 6)
- HLA-A (major histocompatibility complex, class I, A)
- HLA-B (major histocompatibility complex, class I, B)
- ICAM1 (intercellular adhesion molecule 1)
- IFNG (interferon gamma)
- IL10 (interleukin 10)
- IL17A (interleukin 17A)
- IL1RN (interleukin 1 receptor antagonist)
- IL2 (interleukin 2)
- IL4 (interleukin 4)
- IL6 (interleukin 6)
- LYZ (lysozyme)
- MRAP (melanocortin 2 receptor accessory protein)
- NOD2 (nucleotide binding oligomerization domain containing 2)
- OPTN (optineurin)
- RBP3 (retinol binding protein 3)
- RCVRN (recoverin)
- RHO (rhodopsin)
- RLBP1 (retinaldehyde binding protein 1)
- SAG (S-antigen visual arrestin)
- TLR4 (toll like receptor 4)
- TNF (tumor necrosis factor)
- TNFRSF10A (TNF receptor superfamily member 10a)
- TNFRSF1B (TNF receptor superfamily member 1B)
- VEGFA (vascular endothelial growth factor A)

Gene set: Uveitis
